# ethmoid sinusitis

Organism: Rattus norvegicus
Source: Rat Genome Database disease ontology annotations
Evidence codes: ISO sequence orthology

A sinusitis which involves infection of ethmoid sinuses that causes pain or pressure behind and between the eyes, tearing, and headache over the forehead.

Genes annotated directly (1):
- Ccl7 (C-C motif chemokine ligand 7): ISO PMID:9800627

Identifier: DOID:9507
Synonyms: ethmoidal sinusitides; ethmoidal sinusitis; ethmoiditis; ethmoid sinusitides
Parent terms: is a sinusitis
